DEFB105B (Homo sapiens): relations recorded in curated interaction databases

DEFB105B interacts with TMEM31 (BioGRID) [PMID 32296183].